Organism: Homo sapiens
Source: miEAA, miRBase Seed family mature

microRNAs (1):
hsa-miR-222-5p

microRNA set: UCAGUAG
